Transcription factor: CREB3 (cAMP responsive element binding protein 3)
Species: Homo sapiens
Database: ChEA3 tissue library, hematopoietic
Content: genes co-expressed with the factor in samples of this tissue

Co-expressed genes (300):
UBE2Q2P12, TIGD4, CTC-550B14.10, RP11-64B16.2, TRIM60P3Y, AC005522.6, RIC8A, PCK2, CPEB3, HEG1, LRRN3, CHADL, ZNF202, CPT2, AC007322.1, NDUFA9P1, CLP1, SLC67A1-AS, RP11-792A8.3, BMP15, PUDPP1, TEKT5, CEL, MBOAT4, ITFG2,
OR7E28P, TDRD6, HNRNPA1P49, CTB-31N19.2, TCAP, LMAN2, ADRM1, NCOR1P2, RP11-843B15.3, C14orf119, RP11-23J9.6, CARS1, COMMD7, ANXA2, SLC25A19, NPC2, UBE2Q2P16, FAM32A, GALNTL6, ADGRL3, ENTPD6, RP4-614O4.11, HNRNPA1P76, PTPN21, ALDH9A1,
PRR25, COPZ1, CD63, DOK1, GCDH, AVPI1, RP11-487I5.4, LIMS2, AC004938.5, ATP13A3, PRDX4, RPS18P9, TWF2, EIF4HP2, ZNF57, TMED9, NEFH, NR2C2AP, ECH1, TIMP1, BMERB1, OBP2A, ZNF233, TMEM59, TSEN2P1,
IGLV1-51, IGLV1-40, IGKV4-1, IGLV3-10, HSPD1, DERL3, RP4-730K3.3, IGLV5-45, IGHV3-48, IGHV2-5, IGLV2-23, AC005178.1, IGKV2D-28, IGLV3-1, IGKV1-17, IGHV3-49, IGLV2-8, GHC-1077H7.2, IGHV3-63, IGHV1-18, IGKV3-15, IGKV2D-29, CCDC15, IGKV1-16, ERP29,
IGLV6-57, ANXA5, IGHG1, RP11-927P21.7, NNMT, IGLV1-44, RP1-37N7.6, IGKV1-6, IGKV1-5, IGHV1-24, IGHV3-52, IGKV2-30, SPARC, CAVIN3, COPZ2, RP11-295P22.2, OR5AW1P, IGKV1-33, IGKC, IGLV2-28, IGLV3-21, MYL2, MYL9, SLAMF7, KRTAP15-1,
IGHGP, IGHG2, MAP2K1P1, IGLV3-16, IGKV1-12, IGKV3-20, TAPBPL, IGHV2-26, IGKV1-9, IGHV3-7, IGKV1-27, C1GALT1C1, IGHV3OR16-9, IGHV3-15, CD40, IGLV4-69, IGKV3OR2-268, IGHV3-23, IGKV1-39, CLPX, SPRYD3, IGKV3D-15, CH17-224D4.1, CSTB, RPL36AL,
IGLV7-43, IGHV1OR15-2, RPSAP14, RP11-831H9.11, IGLV4-60, ETDB, IGLV2-34, LAGE3, IGHV3-43, IGKV1OR2-108, AC009286.1, IGHG3, IGLV1-47, IGLV1-36, CH17-60O17.7, IGHV3-33, IGHV1-69, IGHG4, RP11-541H12.1, CCN1, IGHV3OR16-13, CHCHD4P5, DUX4L31, IGKV1D-33, AC002523.1,
ELK1P1, IGKV3D-11, NAA80, KRTAP1-5, PPP1R11, IGKV3-11, IGHV4-34, UBE2Q2P6, IGHV3-74, IGHV3OR16-16, AMPD1, IGHV1-67, TTC4, IGHV5-51, DNAAF3, IGKV2-40, NME2, IGLV5-48, MVK, LYPLA2, RP11-368J22.2, IGKV2OR22-4, CH17-212P11.4, SLC39A1, IGKV1-8,
IGHV3-30, IGKV3-7, TOB2P1, CLEC3B, UQCRC1, IGHV3-75, IGHV6-1, IGHV1-46, IGKV3D-20, IGLV2-18, IGKV1D-8, IGHV3-73, S100A11, CH17-53B9.2, IGKV2OR2-1, POLR2L, KRT34, IGHV3-16, IGKV1OR22-1, SERPIND1, LOX, ADIRF, SSR4, TMEM120A, IGHV3-35,
IGHV4-59, IGHV3-25, MTND5P33, IGHV1OR15-9, RP11-757O6.4, IGHV1OR16-1, IGHV3-11, IGHV3OR16-8, AC233755.2, SRA1, IGHV3-6, RP11-812E19.14, HOXC10, MAST3, CUTA, IGHA2, IGLC7, IGKV1D-16, IGLV3-29, IGLV3-27, IGKV1D-42, IGHV3-60, IGHV3-62, GPRC5D, SULF1,
IGLV2-33, IGLV2-5, IGHV4-4, PARM1, COMMD8, IGHV7-34-1, AKR1B1P7, PPIC, IGHV3-20, CTC-260F20.3, IGHV1-2, PEA15, IGKV2OR2-8, NMRK2, IGKV2OR2-2, IGHV4-39, IGHV3-72, HLA-DOB, KRTAP1-1, AC136616.2, RAB23, IGLC6, SHB, IGHV3-47, IGHV4-61,
SERF2, LUM, IGKV1D-17, ETFRF1, CALD1, IGKV1D-37, IGKV2D-40, IGHV3-53, IGHV3OR16-15, OLFML3, POLR2E, RPL17P46, EVA1A, OR5BC1P, ISLR, IGHV3OR15-7, IGLV10-54, RP4-630C24.1, KB-288A10.19, CYB5R3, EDF1, IGLV2-11, IGLV9-49, RP11-74D3.2, IGKV6-21
